Organism: Homo sapiens
Source: Enrichr library Azimuth Cell Types 2021
Set type: marker genes of a cell type
Resource: https://azimuth.hubmapconsortium.org/

Genes (9):
- NR2F2 (nuclear receptor subfamily 2 group F member 2)
- PCDH18 (protocadherin 18)
- LINC01013 (long independently transcribed non-coding RNA 1013)
- VIP (vasoactive intestinal peptide)
- PRELID2 (PRELI domain containing 2)
- DAB1 (DAB adaptor protein 1)
- PTGFR (prostaglandin F receptor)
- NR2F2-AS1 (NR2F2 antisense RNA 1)
- INPP4B (inositol polyphosphate-4-phosphatase type II B)

Gene list: VIP+ LINC01013+ Layer 1-5 GABAergic Neuron CL0000617
